Organism: Homo sapiens
Source: Alliance of Genome Resources disease annotations
Further genes annotated only to more specific terms: 2743
Evidence codes: IAGP association of genotype and phenotype; IDA direct assay; IEA electronic annotation; IEP expression pattern; IMP mutant phenotype

Associated genes (156):
- ABAT: implicated via orthology, IEA based on Abat (Rno)
- ADK: implicated via orthology, IEA based on Adk (Rno)
- ADM: implicated via orthology, IEA based on Adm (Rno)
- ADORA1: implicated via orthology, IEA based on Adora1 (Rno)
- ADRA1A: marker via orthology, IEA based on Adra1a (Rno)
- ADRA2A: implicated via orthology, IEA based on Adra2a (Rno)
- ADRA2C (adrenoceptor alpha 2C): implicated via orthology, IEA based on Adra2c (Rno)
- ADRB1: implicated via orthology, IEA based on Adrb1 (Rno)
- AGER: marker via orthology, IEA based on Ager (Rno)
- AIF1: marker via orthology, IEA based on Aif1 (Rno)
- AKR1B1: implicated via orthology, IEA based on Akr1b1 (Rno)
- ANO3: implicated via orthology, IEA based on Ano3 (Rno)
- ANXA1: marker via orthology, IEA based on Anxa1 (Rno)
- AQP4: marker via orthology, IEA based on Aqp4 (Rno)
- ATM: marker, IEP PMID:21127011
- BACE1: implicated via orthology, IEA based on Bace1 (Rno)
- BDKRB1: implicated via orthology, IEA based on Bdkrb1 (Rno)
- BDKRB2: implicated via orthology, IEA based on Bdkrb2 (Rno)
- BDNF: implicated via orthology, IEA based on Bdnf (Rno) | implicated, IDA PMID:21864655
- BECN1: marker via orthology, IEA based on Becn1 (Rno)
- C3: marker via orthology, IEA based on C3 (Rno)
- CACNA1B: implicated via orthology, IEA based on Cacna1b (Rno)
- CACNA1I: implicated via orthology, IEA based on Cacna1i (Rno)
- CALCA: marker via orthology, IEA based on Calca (Rno)
- CAMK2A: implicated via orthology, IEA based on Camk2a (Rno)
- CAPN2: implicated via orthology, IEA based on Capn2 (Rno)
- CAT: implicated via orthology, IEA based on Cat (Rno)
- CCK: implicated via orthology, IEA based on Cck (Rno)
- CCKBR: implicated via orthology, IEA based on Cckbr (Rno)
- CCL2: implicated via orthology, IEA based on Ccl2 (Rno)
- CCL5 (C-C motif chemokine ligand 5): marker via orthology, IEA based on Ccl5 (Rno)
- CCR2 (C-C motif chemokine receptor 2): implicated via orthology, IEA based on Ccr2 (Rno)
- CCR5: marker via orthology, IEA based on Ccr5 (Rno)
- CFL1: marker via orthology, IEA based on Cfl1 (Rno)
- CHRFAM7A (CHRNA7 (exons 5-10) and FAM7A (exons A-E) fusion): implicated via orthology, IEA based on Chrna7 (Rno)
- CHRNA5: implicated via orthology, IEA based on Chrna5 (Rno)
- CHRNA7: implicated via orthology, IEA based on Chrna7 (Rno)
- CRCP (CGRP receptor component): marker via orthology, IEA based on Crcp (Rno)
- CSF3: implicated, IDA PMID:24253780
- CTSS: implicated via orthology, IEA based on Ctss (Rno)
- CX3CL1: implicated via orthology, IEA based on Cx3cl1 (Rno)
- CX3CR1: implicated via orthology, IEA based on Cx3cr1 (Rno)
- CXCL12: implicated via orthology, IEA based on Cxcl12 (Rno)
- CXCR2: implicated via orthology, IEA based on Cxcr2 (Rno)
- CXCR4 (C-X-C motif chemokine receptor 4): implicated via orthology, IEA based on Cxcr4 (Rno)
- DLG4: implicated via orthology, IEA based on Dlg4 (Rno)
- DUSP1: implicated via orthology, IEA based on Dusp1 (Rno)
- DUSP6: marker via orthology, IEA based on Dusp6 (Rno)
- ENPP2: implicated via orthology, IEA based on Enpp2 (Rno)
- EP300: implicated via orthology, IEA based on Ep300 (Rno)
- EPHA4: implicated via orthology, IEA based on Epha4 (Rno)
- EPHX2: implicated via orthology, IEA based on Ephx2 (Rno)
- ERBB4: marker via orthology, IEA based on Erbb4 (Rno)
- ESR2: implicated via orthology, IEA based on Esr2 (Rno)
- F2R: implicated via orthology, IEA based on F2r (Rno)
- FCGR1A: implicated via orthology, IEA based on Fcgr1a (Rno)
- FCGR1BP: implicated via orthology, IEA based on Fcgr1a (Rno)
- FOS: marker via orthology, IEA based on Fos (Rno)
- GAD1: marker via orthology, IEA based on Gad1 (Rno) | implicated, IDA PMID:26752351
- GFAP: marker via orthology, IEA based on Gfap (Rno)
- GFRA1: implicated via orthology, IEA based on Gfra1 (Rno)
- GJA1: marker via orthology, IEA based on Gja1 (Rno)
- GRIN2A: implicated via orthology, IEA based on Grin2a (Rno)
- GRIN2B: implicated via orthology, IEA based on Grin2b (Rno)
- GRK2: marker via orthology, IEA based on Grk2 (Rno) | implicated via orthology, IEA based on Grk2 (Rno)
- HIF1A (hypoxia inducible factor 1 subunit alpha): marker via orthology, IEA based on Hif1a (Rno)
- HMGB1: marker via orthology, IEA based on Hmgb1 (Rno)
- HTR2A: implicated via orthology, IEA based on Htr2a (Rno)
- HTR7: implicated via orthology, IEA based on Htr7 (Rno)
- IL10: implicated via orthology, IEA based on Il10 (Rno) | implicated, IMP PMID:24077211
- IL13: implicated, IDA PMID:11399514
- IL17A (interleukin 17A): implicated via orthology, IEA based on Il17a (Rno)
- IL18: implicated via orthology, IEA based on Il18 (Rno)
- IL1B: implicated, IDA PMID:8741165 | implicated via orthology, IEA based on Il1b (Rno)
- IL1R1: implicated via orthology, IEA based on Il1r1 (Rno)
- IL1RN (interleukin 1 receptor antagonist): implicated, IDA PMID:17959986; IDA PMID:22933159 | implicated via orthology, IEA based on Il1rn (Rno)
- IL2: implicated via orthology, IEA based on Il2 (Rno)
- IL33: implicated via orthology, IEA based on Il33 (Rno)
- IL6: marker via orthology, IEA based on Il6 (Rno)
- IL6R: marker via orthology, IEA based on Il6r (Rno)
- ITGA1: implicated via orthology, IEA based on Itga1 (Rno)
- ITGA3: implicated via orthology, IEA based on Itga3 (Rno)
- ITGA5: implicated via orthology, IEA based on Itga5 (Rno)
- ITGB1: implicated via orthology, IEA based on Itgb1 (Rno)
- ITPR1: marker via orthology, IEA based on Itpr1 (Rno)
- JAK2: implicated via orthology, IEA based on Jak2 (Rno)
- JAK3: marker via orthology, IEA based on Jak3 (Rno)
- KCNC4 (potassium voltage-gated channel subfamily C member 4): implicated via orthology, IEA based on Kcnc4 (Rno)
- KCNQ3: marker via orthology, IEA based on Kcnq3 (Rno)
- KMO: implicated via orthology, IEA based on Kmo (Rno)
- MAP1LC3A: marker via orthology, IEA based on Map1lc3a (Rno)
- MC4R: marker via orthology, IEA based on Mc4r (Rno)
- MEN1: marker via orthology, IEA based on Men1 (Rno)
- MFN2: marker via orthology, IEA based on Mfn2 (Rno)
- MIR15B: implicated via orthology, IEA based on Mir15b (Rno)
- MIR17 (microRNA 17): implicated via orthology, IEA based on Mir17 (Rno)
- MIR381: implicated via orthology, IEA based on Mir381 (Rno)
- MIR502: marker via orthology, IEA based on Mir500 (Rno)
- MIR96: implicated via orthology, IEA based on Mir96 (Rno)
- MMP3: implicated via orthology, IEA based on Mmp3 (Rno)
- MTOR: implicated via orthology, IEA based on Mtor (Rno)
- NECTIN1: implicated via orthology, IEA based on Nectin1 (Rno)
- NEFH: marker via orthology, IEA based on Nefh (Rno)
- NGF: implicated via orthology, IEA based on Ngf (Rno)
- NGFR: implicated via orthology, IEA based on Ngfr (Rno)
- NLGN2: implicated via orthology, IEA based on Nlgn2 (Rno)
- NOS1 (nitric oxide synthase 1): marker via orthology, IEA based on Nos1 (Rno)
- NPY: marker via orthology, IEA based on Npy (Rno)
- NRG1: marker via orthology, IEA based on Nrg1 (Rno)
- NTRK1 (neurotrophic receptor tyrosine kinase 1): implicated via orthology, IEA based on Ntrk1 (Rno)
- NTRK2: marker via orthology, IEA based on Ntrk2 (Rno)
- NTSR1: implicated via orthology, IEA based on Ntsr1 (Rno)
- OPRK1: implicated via orthology, IEA based on Oprk1 (Rno)
- OPRL1: marker via orthology, IEA based on Oprl1 (Rno)
- P2RX4: implicated via orthology, IEA based on P2rx4 (Rno)
- P2RY12: implicated via orthology, IEA based on P2ry12 (Rno)
- PAWR: implicated via orthology, IEA based on Pawr (Rno)
- PDE4D: marker via orthology, IEA based on Pde4d (Rno)
- PENK: implicated, IDA PMID:23235561
- PLA2G4A: implicated via orthology, IEA based on Pla2g4a (Rno)
- PNOC: implicated via orthology, IEA based on Pnoc (Rno)
- POMC: implicated via orthology, IEA based on Pomc (Rno)
- PPP2CA: implicated via orthology, IEA based on Ppp2ca (Rno)
- PRKCB: implicated via orthology, IEA based on Prkcb (Rno)
- PRKCG: marker, IEP PMID:12560106
- PTAFR: implicated via orthology, IEA based on Ptafr (Rno)
- PTGER1: implicated via orthology, IEA based on Ptger1 (Rno)
- PTGER2: implicated via orthology, IEA based on Ptger2 (Rno)
- PTGER3: implicated via orthology, IEA based on Ptger3 (Rno)
- PTGER4: implicated via orthology, IEA based on Ptger4 (Rno)
- PTGES3: implicated via orthology, IEA based on Ptges3 (Rno)
- PTGS1: implicated via orthology, IEA based on Ptgs1 (Rno)
- PTGS2: implicated via orthology, IEA based on Ptgs2 (Rno)
- RGS4 (regulator of G protein signaling 4): implicated via orthology, IEA based on Rgs4 (Rno)
- SCN10A: implicated via orthology, IEA based on Scn10a (Rno)
- SERPINF1: marker via orthology, IEA based on Serpinf1 (Rno)
- SIN3A: marker via orthology, IEA based on Sin3a (Rno)
- SLC17A8: marker via orthology, IEA based on Slc17a8 (Rno)
- SRC: marker via orthology, IEA based on Src (Rno)
- STAT3: implicated via orthology, IEA based on Stat3 (Rno)
- TAS2R38: implicated, IAGP
- TBL1X: implicated via orthology, IEA based on ebi (Dme)
- TBL1XR1: implicated via orthology, IEA based on ebi (Dme)
- TBL1Y: implicated via orthology, IEA based on ebi (Dme)
- TGFBR1: implicated via orthology, IEA based on Tgfbr1 (Rno)
- THBD: implicated, IDA PMID:24004409
- TLR2 (toll like receptor 2): implicated via orthology, IEA based on Tlr2 (Rno)
- TLR4: implicated via orthology, IEA based on Tlr4 (Rno) | implicated, IDA PMID:24204973
- TNF (tumor necrosis factor): marker via orthology, IEA based on Tnf (Rno)
- TNFRSF1A: implicated via orthology, IEA based on Tnfrsf1a (Rno)
- TNFRSF1B: implicated via orthology, IEA based on Tnfrsf1b (Rno)
- TPH2 (tryptophan hydroxylase 2): implicated via orthology, IEA based on Tph2 (Rno)
- TRPA1: implicated via orthology, IEA based on Trpa1 (Rno)
- TRPC1: implicated via orthology, IEA based on Trpc1 (Rno)
- TRPC6: implicated via orthology, IEA based on Trpc6 (Rno)
- TRPV1 (transient receptor potential cation channel subfamily V member 1): implicated via orthology, IEA based on Trpv1 (Rno)

Disease: sensory system disease
A nervous system disease which is located in a part of the nervous system responsible for processing sensory information that consists of sensory receptors, neural pathways, and parts of the brain involved in sensory perception. Commonly recognized sensory systems are those for vision, hearing, somatic sensation (touch), taste and olfaction (smell).
Identifier: DOID:0050155
Synonyms: sensation disorder; Sensation Disorders; Sensory Disorder; Sensory Disorders; sensory system diseases; special senses disorder
Parent terms: is a disease; is a nervous system disease; is a Neurologic Manifestations
Child terms with annotated genes: autoimmune disease of eyes, ear, nose and throat (22); sensory organ benign neoplasm (1); sensory system cancer (26); auditory system disease (458); skin disease (1346); mouth disease (515); eye disease (1371); Vision Disorders (83); Hearing Disorders (351); Olfaction Disorders (14); Otorhinolaryngologic Diseases (780); Somatosensory Disorders (26)
